Organism: Mus musculus
Source: Enrichr library miRTarBase 2017
Set type: experimentally supported targets of a microRNA
Resource: http://mirtarbase.mbc.nctu.edu.tw/

Genes (194):
ZNF778, Cyb5r1, Slc15a1, Polr3gl, Plin3, Rac2, Spib, Orai3, Mrpl15, Trappc13, Akap5, Nip7, Vsig10, Gpr68, Rmi2, Stx17, Sema3e, Wipf2, ZNF398, Dynll1, Syt12, Tbl1xr1, Exosc4, Sco1, Polr1b,
Mroh1, Nkiras1, Mmp25, Dusp3, Xpo1, Cd93, Osbpl8, Sema4b, Zmat3, Dars2, Inpp5e, Sox7, Angptl7, Efr3b, Cenpl, Trmt10a, ZNF317, Akap8, Dnase2a, Mga, Tln2, Pycr1, Hnrnpc, Bysl, Ifnar1,
Decr2, Knop1, Sgms2, Bbs1, Rnd1, H4c16, Man2a2, Mcc, Plekhh1, Rbm11, Sirpa, Arf3, Rbms2, Ppih, Gask1b, Zbtb8a, Tor1aip2, Hnrnpab, Tmx4, Nup214, Tars2, Fbxo43, Prdm9, Nop9, Supt7l,
Mrpl35, Cflar, C5ORF22, Tex9, Acer1, Ppm1k, Smco1, Slc25a51, Cdc37, Mzt1, Zfp830, Mdc1, Commd8, Mbd4, C2cd2l, Bpnt1, Lix1, ZNF169, Slc38a6, Ube2v2, Ankrd28, Ccdc157, Mrgprx2, Rbak, Zc3hav1l,
Luc7l2, Ajuba, Sult1b1, Ubac1, Slc28a3, Cep97, Dzank1, Dennd6a, Il1rl1, Ooep, Lpp, Irgm1, Bub1, Prpf4, Trim36, Zfp382, Nploc4, Smtnl2, Ocln, Scn2b, Pigv, Pcdhb6, Gls, Tspyl1, Kcnk6,
Dhx37, Ddhd2, ZNF444, Pphln1, Rasal2, Syt15, P2rx7, Rps3, Zfp37, Cbln3, Azi2, Itpripl1, Cwc25, Klhl41, Ostf1, Gdpgp1, Irf1, C6ORF47, Fitm2, Mrpl40, Matcap1, Git2, ZNF780B, ZNF799, Paqr5,
Dnaja1, Noc3l, Psmd9, Fadd, Csrnp2, Thap2, Ap3s2, Gaa, Gngt1, Pin1, Nmrk2, Gng2, Tbx20, Birc5, Cpa4, Cyb5d2, ZNF3, Stxbp5l, Tulp3, Ehd3, Gdf3, Tfcp2, Rchy1, Fam227a, Lrrn4cl,
Entpd5, Dtwd2, Cdk7, Rrp36, Tmem278, Zdhhc3, Dll3, Sass6, Xrcc2, Gtpbp3, Rfxank, Lrrc58, Stk11ip, Gal3st3, Ldlrad2, Tox4, Vamp3, Ctps2, Gipc1

Gene set: mmu-miR-5135
